GO term: molecular function inhibitor activity
Species: Rattus norvegicus
Database: Gene Ontology annotations
Description: A molecular function regulator that inhibits or decreases the activity of its target via non-covalent binding that does not result in covalent modification to the target.
Identifier: GO:0140678
Parent terms: is a molecular function regulator activity
Child terms with annotated genes: enzyme inhibitor activity (477); signaling receptor inhibitor activity (34); ATPase inhibitor activity (8); transcription regulator inhibitor activity (48); cytoskeletal motor inhibitor activity (1); miRNA inhibitor activity via base-pairing (3); receptor ligand inhibitor activity (13); transporter inhibitor activity (49)
Aspect: molecular function
Further genes annotated only to more specific terms: 604
Evidence codes: IBA biological aspect of ancestor; IDA direct assay; IEA electronic annotation; ISO sequence orthology; ISS sequence or structural similarity

Genes annotated directly (13):
- Bex4 (brain expressed, X-linked 4): enables, ISS; ISO
- Bex1 (brain expressed X-linked 1): enables, ISS; ISO
- Bex3 (brain expressed X-linked 3): enables, ISS; IEA; ISO
- Psenen (presenilin enhancer gamma secretase subunit): enables, ISS; IEA; ISO
- Thrsp (thyroid hormone responsive): enables, IBA; ISO
- Nlrc3 (NLR family, CARD domain containing 3): enables, IBA; ISO
- Nlrx1 (NLR family member X1): enables, IBA
- Slc4a1ap (solute carrier family 4 member 1 adaptor protein): enables, IBA
- Wwp2 (WW domain containing E3 ubiquitin protein ligase 2): enables, IEA
- Pcyt1a (phosphate cytidylyltransferase 1A, choline): enables, IDA (has input Pcyt1a) PMID:24275660
- C1qtnf1 (C1q and TNF related 1): enables, IBA; ISO
- Bex2 (brain expressed X-linked 2): enables, ISS; ISO
- Sost (sclerostin): enables, IEA; ISO

Genes annotated directly: enables, ISO (28):
- Usp10 (ubiquitin specific peptidase 10)
- Pten (phosphatase and tensin homolog)
- Fbxo5 (F-box protein 5)
- Brca2 (BRCA2, DNA repair associated)
- Frat1 (FRAT regulator of WNT signaling pathway 1)
- Ppp1r8 (protein phosphatase 1, regulatory subunit 8)
- Khdrbs1 (KH RNA binding domain containing, signal transduction associated 1)
- Gbp5 (guanylate binding protein 5)
- Timp2 (TIMP metallopeptidase inhibitor 2)
- Swsap1 (SWIM-type zinc finger 7 associated protein 1)
- Serpina12 (serpin family A member 12)
- Chmp3 (charged multivesicular body protein 3)
- Zfas1 (ZNFX1 antisense RNA 1)
- Brsk1 (BR serine/threonine kinase 1)
- Spop (speckle type BTB/POZ protein)
- Cdkn1a (cyclin-dependent kinase inhibitor 1A)
- Atp2b1 (ATPase plasma membrane Ca2+ transporting 1)
- Reg1a (regenerating family member 1 alpha)
- Gbp2 (guanylate binding protein 2)
- U2af2 (U2 small nuclear RNA auxiliary factor 2)
- Adrm1 (ADRM1 26S proteasome ubiquitin receptor)
- Nolc1 (nucleolar and coiled-body phosphoprotein 1)
- Kcnab1 (potassium voltage-gated channel subfamily A regulatory beta subunit 1)
- Spry2 (sprouty RTK signaling antagonist 2)
- Cdkn1b (cyclin-dependent kinase inhibitor 1B)
- Ppp1r2 (protein phosphatase 1, regulatory (inhibitor) subunit 2)
- Tank (TRAF family member-associated NFKB activator)
- Cdkn1c (cyclin-dependent kinase inhibitor 1C)
